Transcription factor: TFAP2E (transcription factor AP-2 epsilon)
Species: Homo sapiens
Database: ChEA3 tissue library, prostate
Content: genes co-expressed with the factor in samples of this tissue

Co-expressed genes (300):
FAAHP1, ANO7L1, CCDC17, EXTL1, SMIM1, TLCD4-RWDD3, TNNI3K, CPLANE2, C1QTNF12, ARMH1, CIROZ, CALML6, BMP8A, RP5-1052I5.2, GFI1, TEKT2, FAM167B, SYT6, GPR61, CORT, RHCE, GIPC2, SPATA1, RP4-635E18.9, AKR7A3,
RP11-490K7.4, KIF17, NPPA, ELOCP19, PLPPR4, ZMYND12, RBP7, ATXN7L2, COL24A1, CD101, ZFP69, KCNA3, TSSK3, ADORA3, TAL1, PPM1J, ST6GALNAC3, RP11-58A11.2, SPAG17, ZNF683, RP4-740C4.5, FTH1P1, RP11-767N6.2, ZNF691, MMEL1,
CCDC163, FAM110D, SVBP, RSPO1, PLA2G5, DIRAS3, DISP3, TEX38, DYNLT4, RPS15AP10, SLC45A1, FAM229A, TMIGD3, HES5, CFAP276, GPATCH3, BEST4, SLC30A2, FOXO6, DCDC2B, IL23R, MDS2, TAFA3, GPR3, OXCT2,
AKR7L, ANKRD13C-DT, CFAP57, RAB42, UBL4B, TBX15, BEND5, GPX7, PERM1, EVA1B, KCNA2, ZFP69B, RP11-345P4.6, ST3GAL3, ZSCAN20, SLC25A34, CHD5, PPIEL, TNFRSF8, SCNN1D, SLC66A1, EFCAB7, ZSWIM5, TAS1R3, WNT4,
OSCP1, DMBX1, PARS2, LURAP1, AMIGO1, FPGT-TNNI3K, CCDC24, FNDC5, DDX11L9, MASP2, EPHX4, ZBTB48, KTI12, GABRD, MIIP, BCL2L15, PTPN22, MCOLN2, HCRTR1, XKR8, SYPL2, RP11-486B10.4, DIO1, EXO5, UBXN10,
CTRC, SLC1A7, LCK, PRDM16, AGMAT, RP5-864K19.6, ZBTB17, C1orf50, BMP8B, C1orf159, S1PR1, CZIB, RWDD3, CYB561D1, TRIM45, SLC5A9, ATG4C, GJA4, RP11-244H3.4, AP4B1, MUTYH, AUNIP, CASP9, SLC35E2A, SHISAL2A,
ANKRD65, TRIM62, GJA9, MKNK1, PAFAH2, MTMR9LP, C1orf162, ERICH3, WRAP73, CYP4Z1, TMEM61, CD58, MYCL, PLEKHN1, TP73, CSMD2, TOE1, HPDL, KANK4, PANK4, RP11-570L14.1, CENPS-CORT, ZNF593, DRAM2, SLC22A15,
CCDC28B, FHL3, IQCC, ADGRB2, LLNLF-173C4.2, FCN3, CC2D1B, RP11-465B22.3, AC008759.1, CLCNKA, TEX46, RHBDL2, FAM43B, TMEM39B, CD164L2, BDKRB1, KYAT3, C1orf216, IAPP, ZMYM6, ALX3, CASS4, DYNLT5, AK5, RNF220,
GRIK3, TMEM240, RP4-730K3.3, RHBG, IGSF21, CELA2B, TRMT13, IFNLR1, HMGCL, DFFB, MED18, MECR, PYHIN1, MPL, ZNF215, ERMAP, RP5-1056L3.3, CA6, LSM10, C1orf174, DNAI4, THAP3, ABCA4, PITHD1, NECAP2,
PLA2G2D, CD2, PIGV, FRRS1, DLGAP3, TRIT1, TNFRSF4, MMP23B, SNIP1, AMPD2, IL12RB2, RP1-39G22.4, UBE2FP3, TMEM234, ALPL, HENMT1, ZYG11A, MORN1, PDIK1L, FPGT, CNKSR1, WDR47, TMEM35B, STXBP3, NDE1P2,
RP4-631H13.6, GEMIN8P4, ST7L, KCNAB2, NAP1L4P1, SEPTIN14, CFAP144, E2F2, RP11-426L16.10, C1orf52, ADPRS, AMY2B, TAS1R1, SLFNL1, HTR1D, NPHP4, NFYC, TRNAU1AP, RP5-1065J22.4, GPR88, RP5-994D16.12, HPCA, ZNF684, PGAM1P11, FAM178B,
DNAJC6, L1TD1, RP4-665N4.4, CELA2A, SYDE2, PPIH, TMEM53, AKNAD1, PAX4, RP11-460G11.2, RP4-803A2.2, PHTF1, DNAI3, RP4-713B5.2, GLIS1, MTF2, CPLX4, GMEB1, CIMAP3, MTFR1L, PPP1R8P1, SLC2A7, SMIM12, TMEM167B, BSND
